# Azinphos-methyl

Organism: Homo sapiens
Source: DSigDB
Evidence: PubChem bioassay activity

Targets (18):
- KAT2A (lysine acetyltransferase 2A): Potency 39.8107 uM
- PRMT1 (protein arginine methyltransferase 1)
- NFE2L2 (NFE2 like bZIP transcription factor 2): Ratio Potency (uM) 17.903 uM
- ALDH1A1 (aldehyde dehydrogenase 1 family member A1): Potency 7.9433 uM; Potency 12.5893 uM
- ALOX15 (arachidonate 15-lipoxygenase): Potency 12.5893 uM
- ESR1 (estrogen receptor 1): Potency 31.6228 uM
- CYP19A1 (cytochrome P450 family 19 subfamily A member 1): Potency 54.4827 uM
- MAPK1 (mitogen-activated protein kinase 1): Potency 31.6228 uM
- PLK1 (polo like kinase 1): Potency 8.4368 uM
- CYP3A4 (cytochrome P450 family 3 subfamily A member 4): Potency 7.9433 uM
- PPARD (peroxisome proliferator activated receptor delta)
- MAPT (microtubule associated protein tau): Potency 22.3872 uM
- HPGD (15-hydroxyprostaglandin dehydrogenase): Potency 10.0 uM; Potency 28.1838 uM
- WRN (WRN RecQ like helicase): Potency 35.4813 uM
- VDR (vitamin D receptor): Potency 8.9125 uM; Potency 22.3872 uM
- PPARG (peroxisome proliferator activated receptor gamma): Potency 48.9662 uM
- IL1B (interleukin 1 beta)
- TDP1 (tyrosyl-DNA phosphodiesterase 1): Potency 23.1093 uM
